Organism: Homo sapiens
Source: DisGeNET, all sources
Class: Disease or Syndrome

Score 0.1 to 0.3 (1):
POSTN

Score below 0.1, mostly text-mined (79):
BMP2 IL6 PRDX1 PRRX1 BGLAP CALCA CCK FGF2 GLB1 VEGFA ACTB ALPP ATHS BMP6 TSPO CASP3 CHRM3 CTNNB1 CTSK DECR1 EFNB1 ELANE ELN ESR2 FGF13
FGFR1 FGFR3 FGFR2 GSR GUSB TNC IGF1 IL1A IL1B IL4 LPO MMP1 MMP2 MMP14 NGF P2RX3 PECAM1 POLG MAPK8 PTH PTGS2 S100A12 CCL5 CXCL12 SLPI
SOD1 SOX9 TAC1 TBX5 TFF3 TGFB1 THY1 TIMP1 TIMP2 TNF TRPV1 KAT2B MRC2 CHAF1A EDIL3 EFS CCL27 FBXW11 ATRNL1 PDLIM3 MEMO1 TRPV2 NCKIPSD ASPN NAT10
TWNK ASRGL1 DOCK7 MIR149

Disease: Periosteal Disorder
UMLS: C0151846
